# abnormal interferon-beta secretion

Organism: Mus musculus (genes given as human orthologs)
Source: Harmonizome dataset MPO Gene-Phenotype Associations
Set type: phenotype
Association: gene-phenotype associations from phenotyping studies of knockout mice
Measurement: association by various assays depending on phenotype

anomaly in the production or release of one of the type I interferons produced by fibroblasts in response to stimulation by live or inactivated virus or by double-stranded RNA with antiviral, antiproliferative, and immunomodulating activity (Mammalian Phenotype Ontology, MP_0008558)

Genes (23):
AIM2, ARHGEF2, ATG9A, CC2D1A, CD200R1, DHX58, IFNAR1, IFNAR2, IRAK4, IRF1, IRF7, KHSRP, MAP3K8, MAVS, NLRC5, NLRX1, PELI1, PYCARD, RSAD2, TBK1, TICAM1, TLR9, TRADD

Link: http://www.informatics.jax.org/searches/Phat.cgi?id=MP:0008558
